# ethanolamine transmembrane transporter activity

Organism: Rattus norvegicus
Source: Gene Ontology annotations
Aspect: molecular function
Evidence codes: IEA electronic annotation; ISO sequence orthology; ISS sequence or structural similarity

Enables the transfer of ethanolamine from one side of a membrane to the other. Ethanolamine (2-aminoethanol, monoethanolamine) is an amino alcohol that occurs widely in living organisms as a constituent of certain types of phospholipids, such as phosphatidylethanolamine.

Genes annotated directly (4):
- Flvcr1 (FLVCR choline and heme transporter 1): enables, IEA; ISO
- Flvcr2 (FLVCR choline and putative heme transporter 2): enables, ISS; ISO
- Slc44a1 (solute carrier family 44 member 1): enables, ISS; ISO
- Slc44a2 (solute carrier family 44 member 2): enables, ISS; ISO

Identifier: GO:0034228
Synonyms: 2-aminoethanol transmembrane transporter activity; ethanolamine permease activity; monoethanolamine transmembrane transporter activity
Parent terms: is a amine transmembrane transporter activity; is a alcohol transmembrane transporter activity
